Organism: Homo sapiens
Source: Harmonizome dataset TargetScan Predicted Nonconserved microRNA Targets
Set type: microRNA
Association: target gene-microRNA associations predicted using nonconserved miRNA seed sequences
Measurement: association by computational motif search

Genes (147):
ZMIZ2, MRPS24, GLRA1, TOMM40, HSDL1, URGCP-MRPS24, ZNF136, TMEM150C, GDF10, ZFP30, COLGALT2, LCORL, ZNF418, R3HCC1L, BEST1, ZNF134, SLITRK5, TLX1, NLRC5, KLLN, KCTD15, KDM2B, ADH1C, SLC16A6, DENND11,
GCG, SLC41A2, ZNF148, SELENOI, ARID4B, ZKSCAN1, ZKSCAN8, CHD8, RFXAP, ATP6V0E1, NYAP1, MLPH, KDM2A, DCAF7, PATE4, PNPLA5, PPM1D, TARS3, SIRT2, ZNF436, ZNF532, SUPT7L, BSG, SLC16A14, ANKDD1A,
DOT1L, TNPO2, DHX34, SELENOS, SETBP1, ZNF829, SOST, SPATA2, ZNF250, CAPRIN1, CERS1, DUSP5, S1PR3, MRM1, SPTLC1, LOC389831, PDE7B, PTK6, SGK1, EBI3, MCM6, APP, NT5E, CHRNG, MCFD2,
MRFAP1L1, LTBR, TNFSF4, FAM156A, FLT4, UNC5B, JAKMIP3, FAM156B, GP1BB, SWAP70, C10orf95, ETF1, SH3BP4, WAPL, SIRPG, ORC6, ATP8A1, KIF26A, REXO1L1P, CMTR1, FGD1, CDNF, C22orf46P, KCTD5, IKZF1,
CYP2S1, CHRFAM7A, CD2BP2, LPA, TBX15, ARFIP1, LRRC4B, ADORA1, ENOSF1, PPIA, ZNF547, SEC14L2, LRRC45, MIER2, CDV3, DCUN1D4, IPO11, CNTNAP2, KCNK3, PPM1F, SEC61A1, IRF6, IFIT2, FAM107A, ILRUN,
BEX1, OGFOD3, USP40, CLDN10, KRT32, TRNP1, BTN2A1, TMEM150A, KHDRBS1, HAPLN4, KPNA6, ORMDL1, SAR1B, MRPL2, NR3C1, DENND5B, PIP5K1C, PNMA5, DDX51, DCTN1, PARD3, PLG

Set: hsa-miR-662
microRNA 662. microRNAs (miRNAs) are short (20-24 nt) non-coding RNAs that are involved in post-transcriptional regulation of gene expression in multicellular organisms by affecting both the stability and translation of mRNAs. miRNAs are transcribed by RNA polymerase II as part of capped and polyadenylated primary transcripts (pri-miRNAs) that can be either protein-coding or non-coding. The primary transcript is cleaved by the Drosha ribonuclease III enzyme to produce an approximately 70-nt stem-loop precursor miRNA (pre-miRNA), which is further cleaved by the cytoplasmic Dicer ribonuclease to generate the mature miRNA and antisense miRNA star (miRNA*) products. The mature miRNA is incorporated into a RNA-induced silencing complex (RISC), which recognizes target mRNAs through imperfect base pairing with the miRNA and most commonly results in translational inhibition or destabilization of the target mRNA. The RefSeq represents the predicted microRNA stem-loop. [provided by RefSeq, Sep 2009] (NCBI Entrez Gene Database, 724032)
Link: http://www.targetscan.org/cgi-bin/targetscan/vert_70/targetscan.cgi?mirg=hsa-miR-662
